Factor: fd19B (forkhead domain 19B)
Species: Drosophila melanogaster
Database: ChIP-Atlas target genes
Method: ChIP-seq peaks within 1 kb of the transcription start site, averaged over public experiments; at most 1,000 genes are listed

Genes ranked by mean peak score (1000):
ave, Rpn6, CG32939, CG18542, mtSSB, eca, RhoGAP93B, p24-2, Unc-115b, TAF1C-like, MESK2, Nrg, kibra, RpL32, CG7943, Snx27, CG1965, CG1105, CG4502, CG14441, CG14440, His4:CG33909, His4:CG33905, His4:CG33903, His4:CG33901,
His4:CG33889, His4:CG33887, His4:CG33885, His4:CG33883, His4:CG31611, His3:CG33866, His3:CG33863, His3:CG33860, His3:CG33857, His3:CG33854, His3:CG33851, His3:CG33848, His3:CG33845, His3:CG33842, His3:CG33839, His3:CG33836, His3:CG33833, His3:CG33830, His3:CG33827, His3:CG33824, His3:CG33821, His3:CG33818, His3:CG33815, His3:CG33812, His3:CG33809,
His3:CG33806, His3:CG33803, His3:CG31613, ORY, janB, janA, Sry-beta, Sry-alpha, CG11857, Pym, Creld, pds5, hdm, Ykt6, Mppe, MED7, Cap-H2, SCCRO4, Pex23, Capr, Ube3a, CG7600, CG9175, mi, RabX1,
Epg5, Hacl, mth, Ptpmeg, Coq7, mrn, CG12301, PGAP3, Hsepi, Tnpo-SR, Snapin, HemK2, Gp150, wmd, levy, CG5916, Mic26-27, SMC1, Hsp68, rngo, Cdc50, klar, BORCS6, pug, CG46459,
CG14683, hts, CalpA, CG13096, PolA1, OstDelta, CG14488, CG4281, CG2924, CG14054, XNP, CG5116, CG42488, osa, Pxt, Dpit47, Adf1, Prosalpha7, CG8613, CG1671, Usp47, DnaJ-1, udd, Flo2, Cul4,
CG32590, Grx5, Unc50, CG8043, CG11755, CG6325, CaBP1, Ubc6, mnb, CG6788, Ptp61F, 312, CG42788, jagn, CG31122, PGAP5, eIF3f1, nanos, CG11779, Bka, Rrp40, Eno, Vps16A, TrpRS, CkIalpha,
FAM21, CG11180, Hsp110, CG4853, TER94, Sar1, bun, Spec2, RpL13A, Dph4, CG14657, PIG-C, Dpm2, CG12016, Oatp30B, Kyat, rux, MCTS1, CG18596, drn, CG9215, CG8097, CG13692, CG11885, Vps36,
Pp2A-29B, Liprin-beta, CSN8, nclb, CG30016, CG30015, CG11964, eIF3c, CCHa1-R, Rs1, CG30373, Pep, Naa30A, CG11409, stx, ras, Taf7, EMC1, pad, SF2, Paip2, Srp14, EloB, CG5510, tej,
CG12096, Bap60, jigr1, hppy, Map205, RpS30, GC1, CG12213, gammaCOP, CG15362, CG15356, jvl, eff, vimar, CG30156, CG17002, Spn, CrebB, bigmax, Mtch, Mkp, Hmu, CG34140, CNBP, CG9849,
l(3)73Ah, CG32163, spin, sau, PpD3, CG15387, CG12948, Mapmodulin, CG9641, CG3165, CG3760, CG30427, IntS8, Chc, garz, CG8841, mute, PIG-V, mys, mRpL47, fs(1)h, Sf3b1, Nle, Kdm3, CG8176,
snama, nsl1, c(3)G, Acyp2, CG9636, CG33722, CG18749, CG11030, Tpr2, Atx2, CG12118, THADA, Mcm5, Hers, Art1, Scsalpha1, CG30195, CG2852, fra, CG15118, CG15111, Usp5, BtbVII, Rab35, Rab30,
Caper, aux, CG31516, mRpL42, PIG-N, Rab10, CG17068, Or9a, Neb-cGP, su(w[a]), CG12163, CG42271, aurA, CG3281, inc, CG14795, Pex10, CG12099, Tfb1, Arc2, Pif1B, Pif1A, CCT7, sw, Vps45,
CG9393, sud1, PIG-S, CG11168, Plap, CG31922, scny, Ppat-Dpck, PIG-U, CG13097, unk, CG9135, lectin-22C, Su(dx), SERCA, shi, nmo, Pop4, btn, Efa6, chk, alph, CG45092, CG31041, Zdhhc8,
Rtf1, BCL7-like, Cul5, Bicra, Wdr92, Prestin, boca, Vps13, Sf3a1, Rpe, Irc, Dpm3, UQCR-14, STUB1, rump, fab1, CG33981, jar, CG3548, ATPsynF, TAF1B, Invadolysin, HDAC6, CG9114, Bulli,
CG10147, Jwa, lost, CG9853, CG6761, CG16711, ast, S, RpS2, fax, Serinc, PRL-1, Mms19, Kat60, EndoGI, Pcif1, ftz-f1, CG9776, CG14645, Smyd5, Oga, Yip1d1, Pex1, Mgat1, CG43308,
gb, CG5815, Hsp83, CG14965, Stt3B, CG11839, usp, CG4313, Actn, Vps13D, CG10973, RpS10b, Regnase-1, M6, Idh3b, Glg1, Ehbp1, prg, IKKepsilon, CG31678, Agpat2, NiPp1, CG6805, CG2224, CDase,
Ubc7, SMC3, Polr2J, Pax, CG5273, CG15141, CG13085, Alp12, r2d2, Tango6, Nak, Herp, Rpn10, RIOK2, GlnRS, mxc, hfw, Mur2B, Larp7, CG3740, TTLL4A, Meltrin, Su(var)2-HP2, Sec61beta, CG1407,
CG12129, pod1, C3G, sra, Ptpmeg2, Bin1, Hsp70Ba, smid, SMSr, RpS28a, Ndfip, Mgat2, Krn, CG7484, Axn, Tmhs, Aprt, omd, flfl, Smurf, CG30105, rut, CG4707, CG42361, CG42360,
CG15390, Atxn7, Sec61alpha, Daxx, wfs1, Nup133, CG17129, eIF1A, Vps39, Lk, CG34039, tHMG1, CCT1, Pi3K68D, Kpc1, CG42542, ewg, CG3777, Phm, Pask, mRF1, CG9426, eIF4E6, CG30389, CG1951,
rb, Sirt4, Lam, Hel25E, CHOp24, CG4119, cyst, Slbp, Rpn2, cpb, Zip99C, CG34133, RanBPM, Socs16D, CG4612, Brca2, Sirt7, CG10347, ATP7, PhKgamma, Ogdh, tko, Odj, CG10600, spas,
Miro, ND-ASHI, Fum1, Dci, ball, His2Av, htk, Hsp60A, GCS2beta, CG5131, Sumo, CG44774, CG7457, IntS4, ssh, Nmnat, RhoGAP68F, ND-SGDH, Hil, CG9945, wapl, l(2)k01209, Syx5, Sik3, Rga,
CG5861, Atu, Klp67A, CG4452, His2B:CG33904, His2B:CG33898, His2B:CG33896, His2B:CG33894, His2B:CG33892, His2B:CG33890, His2B:CG33868, His2A:CG33865, His2A:CG33862, His2A:CG33850, His2A:CG33847, His2A:CG33844, His2A:CG33841, His2A:CG33838, His2A:CG33835, His2A:CG33832, His2A:CG33808, Ent1, Sec3, COX7B, a10,
Rab21, Fit2, Coa7, RpL26, Hsp70Ab, Hsp70Aa, CG9427, CG8319, CG3902, CG7650, CG7326, Dora, dome, Ubqn, mbt, conv, Sps1, Nup358, Nipsnap, Tmem63, Pop2, uno, CG6928, dUTPase, SmD3,
Oda, Art8, elm, PAN3, MED27, CG32486, P58IPK, viaf, Mfap1, cm, sloth2, sloth1, COX7A, Arl2, sav, Ublcp1, Lnk, Atg14, Sac1, Psf1, CG32318, gzl, Trp1, foi, GstO1,
Sec23, MTA1-like, Pvr, mu2, Cnb, Rubicon, cert, CG15525, CG11504, Usp32, Rab8, Usp7, RhoGAP19D, CG1812, Scm, Dh44, Cortactin, CG5004, AnxB9, Rab39, Pdp, Pat1, mRpL4, CG4440, dlp,
RecQ5, CG4610, bcn92, CG8405, bocks, Xbp1, CG9406, CG8312, brun, CG2614, sordd1, CG14270, CG10803, sel, magu, psidin, PIG-L, G9a, CG3038, Vap33, ND-B14.5A, snf, Cdk7, ATbp, RpS13,
JMJD6, Muted, CG7071, Etfb, CG7789, eIF3a, RpS7, MCU, Fibp, Deaf1, CG1074, Anp, Coa8, CG17294, CG14818, CG13390, Pde11, Hcs, HDAC3, CG45100, CG15160, ArfGAP1, vers, goe, dgrn,
Tsr1, TTLL4B, Sec20, CG42759, nonC, ReepB, Apt1, wac, row, DIP2, CG5174, sut1, slv, Vps15, CG8420, gudu, enc, Ttc19, MYPT-75D, Hip1, CG5149, Acn, Nup153, CG9784, tant,
Nph, Nlp, Jon65Ai, Lap1, CkIIbeta, Agps, HSPC300, CG3163, beta-PheRS, Xrcc2, Pgant7, bic, CG4622, CG17574, CG11413, ckn, aPKC, Pop1, Mlc-c, DNAlig1, DCP1, Asator, Papss, cactin, bor,
asun, Pp4-19C, CG5757, CG5098, CG10038, TfIIFalpha, CG1024, grau, CG9346, Top1, Mob2, Atf-2, Roe1, Nadk1b, l(3)psg2, Rcd2, Nsun5, CG42359, bdg, SmE, Galphas, CG34132, Ino80, Aptx, CG11403,
CG3732, trr, mRpL16, mgr, kto, Sbf, Rab2, Mob4, Irbp, Girdin, MnM, Aatf, UQCR-Q, CG34250, lilli, NTPase, CG14442, zf30C, Kap3, CG34348, kis, Tpc1, P5CDh1, CG14563, Sap-r,
okr, CG3558, wkd, rno, mri, CG8950, Mov10, hop, Tim8, CG2519, z, boi, CG3744, CG31381, CG11089, Tfb5, Rtnl1, CG31917, neur, hyx, cnk, SkpA, Hmt4-20, Tat, Shc,
eEF1gamma, RpS29, E2f1, CG6791, bug, Sym, Madm, Diap2, CG16952, side-VII, Pnn, Rai1, CG13005, Atpalpha, Jra, Cap-D2, Bub3, Cisd2, Brd8, Spps, Dbp45A, CG3626, CG13742, CG13609, smo,
CheA56a, CG30122, CG17078, Lhr, Bap55, Wdr33, CG2182, norpA, mRpL33, fy, emb, CG31974, CG11454, polybromo, trus, corolla, ND-24, Cep135, CG5721, Actbeta, CG30349, CCT8, ecd, CG13806, Spx,
Rbcn-3A, CG2765, U4-U6-60K, RNaseX25, CG7564, lmgB, lmgA, Ccm3, CG6136, CG17834, CG1142, CG5114, CG11200, mkg-p, Tpt, CG13667, dock, cass, CG3862, Ns3, mask, Spase22-23, Acp95EF, ms(3)K81, homer,
Rb97D, Liprin-alpha, CG5500, CG2247, CG1703, Tsp39D, Rab19, sov, rdgBbeta, Cdk2, THG, Rnmt, Abl, FIG4, qkr58E-3, PolE4, Rpp20, Ptp52F, Lis-1, COX6B, CG33932, CG18809, slo, RtcB, Ppox,
Dd, CG1486, MFS15, CG7394, p24-1, HP4, Gga, CG8209, CG7881, Upf1, Prtl99C, CG42324, Cubn2, CG32267, CG14971, CG14130, Atg16, elB, CG14646, Pp1alpha-96A, Cat, spoon, Usp16-45, His2B:CG33910, His2B:CG33908,
His2B:CG33906, His2B:CG33902, His2B:CG33900, His2B:CG33888, His2B:CG33886, His2B:CG33884, His2B:CG33882, His2B:CG33880, His2B:CG33878, His2B:CG33876, His2B:CG33874, His2B:CG33872, His2B:CG33870, CG4554, xmas, baz, wake, Orai, loco, CG4049, CG3253, Ptp10D, Eb1, CG34313, CG32832,
CG31743, CG8578, ArgRS, bai, Ythdf, barc, Aef1, robo1, vib, su(sable), Orc5, Dredd, Arpc1, stl, CycB, Usp1, Ufc1, Fen1, Dek, CG8389, tyn, shtd, CG6299, CG6294, CG7840,
BEAF-32, fln, Stat92E, SmD1, Ptp69D, Nca, CG7646, CG13751, Rab7, Cont, Epp, sofe, Pfrx, Npl4, CG2186, Pif1, CG31776, ush, mEFTs, Slu7, Pkc98E, Dhc36C, Rop, Ras64B, galla-1
